Organism: Drosophila melanogaster
Source: Alliance of Genome Resources curated wild-type expression

Genes expressed here (3):
- Obp19d (Odorant-binding protein 19d): (adult stage, immunohistochemistry) PMID:11754509
- Or85d (Odorant receptor 85d): (adult stage, in situ reporter) PMID:16139208; (adult stage, in situ reporter)
- Or59c (Odorant receptor 59c): (adult stage, RNA in situ) PMID:20371823; (adult stage, in situ reporter) PMID:18614681

Structure: maxillary palp basiconic sensillum pb3
Basiconic olfactory sensillum of maxillary palp that is innervated by the dendrites of two ORNs, 59c and 85d (Couto et al., 2005; Goldman et al., 2005).
Identifier: FBbt:00067006
Parent terms: is a maxillary palp basiconic sensillum
